GO term: chitinase activity
Species: Mus musculus
Database: Gene Ontology annotations
Description: Catalysis of the hydrolysis of (1->4)-beta linkages of N-acetyl-D-glucosamine (GlcNAc) polymers of chitin and chitodextrins.
Identifier: GO:0004568
Parent terms: is a hydrolase activity, hydrolyzing O-glycosyl compounds
Child terms with annotated genes: endochitinase activity (2)
Aspect: molecular function
Evidence codes: IBA biological aspect of ancestor; IDA direct assay; IEA electronic annotation; ISO sequence orthology; ISS sequence or structural similarity

Genes annotated directly (8):
- Chia1 (chitinase, acidic 1): enables, IDA PMID:11085997; IDA PMID:18824549; ISS; IBA; 2 more
- Chil3 (chitinase-like 3): enables, ISO
- Chil4 (chitinase-like 4): enables, ISO
- Chil5 (chitinase-like 5): enables, IBA; ISO
- Chil6 (chitinase-like 6): enables, ISO
- Chit1 (chitinase 1): enables, IBA; ISO; IEA
- Ctbs (chitobiase): enables, IBA; ISO; IEA
- Ovgp1 (oviductal glycoprotein 1): enables, IBA

Shown not to apply (2):
- Chi3l1 (chitinase 3 like 1): enables, IBA
- Chil3 : enables, IDA PMID:11733538
